positive regulation of interleukin-1 production
Xenopus laevis, Gene Ontology annotations

Any process that activates or increases the frequency, rate, or extent of interleukin-1 production.

Identifier: GO:0032732
Synonyms: positive regulation of IL-1 production; up regulation of interleukin-1 production; up-regulation of interleukin-1 production; upregulation of interleukin-1 production
Parent terms: is a positive regulation of cytokine production; is a regulation of interleukin-1 production
Regulates: positively regulates interleukin-1 production
Child terms with annotated genes: positive regulation of interleukin-1 beta production (3)
Aspect: biological process
Evidence codes: IEA electronic annotation

Genes annotated directly (3):
- panx1.L (pannexin 1 L homeolog): acts upstream of or within, IEA
- panx2.L (pannexin 2 L homeolog): acts upstream of or within, IEA
- panx2.S (pannexin 2 S homeolog): acts upstream of or within, IEA

Further genes annotated to more specific terms (3):
casp1.S, casp1.L, p2rx7.L
